# mitochondrial outer membrane permeabilization (GO:0097345)

Organism: Homo sapiens
Source: miEAA, GO Annotations indirect mature

microRNAs (143):
- hsa-miR-6766-5p
- hsa-miR-210-3p
- hsa-miR-548j-5p
- hsa-miR-6775-3p
- hsa-miR-6823-5p
- hsa-miR-27b-3p
- hsa-miR-5697
- hsa-miR-8065
- hsa-miR-877-3p
- hsa-miR-181c-5p
- hsa-miR-548au-5p
- hsa-miR-595
- hsa-miR-3192-5p
- hsa-miR-6773-5p
- hsa-miR-759
- hsa-miR-6724-5p
- hsa-miR-3646
- hsa-miR-5197-5p
- hsa-miR-34a-5p
- hsa-miR-27a-3p
- hsa-miR-32-5p
- hsa-miR-6878-3p
- hsa-miR-548d-5p
- hsa-miR-4680-5p
- hsa-miR-26a-5p
- hsa-miR-137-3p
- hsa-miR-548am-5p
- hsa-miR-4303
- hsa-miR-6813-3p
- hsa-miR-6804-5p
- hsa-miR-16-5p
- hsa-miR-7109-3p
- hsa-miR-6852-3p
- hsa-miR-6778-3p
- hsa-miR-3918
- hsa-miR-181a-5p
- hsa-miR-2355-3p
- hsa-miR-7158-3p
- hsa-miR-4646-5p
- hsa-miR-26b-5p
- hsa-miR-1179
- hsa-miR-654-5p
- hsa-miR-6781-3p
- hsa-miR-30a-5p
- hsa-miR-548o-5p
- hsa-miR-145-5p
- hsa-miR-3151-3p
- hsa-miR-6821-3p
- hsa-miR-1913
- hsa-miR-4635
- hsa-miR-203b-3p
- hsa-miR-4778-3p
- hsa-miR-640
- hsa-miR-6756-5p
- hsa-miR-4649-3p
- hsa-miR-2682-3p
- hsa-miR-4670-3p
- hsa-miR-548ay-5p
- hsa-miR-330-3p
- hsa-miR-4763-3p
- hsa-miR-335-5p
- hsa-miR-132-3p
- hsa-miR-559
- hsa-miR-548i
- hsa-miR-296-5p
- hsa-miR-676-3p
- hsa-miR-4465
- hsa-miR-760
- hsa-miR-6752-3p
- hsa-let-7a-5p
- hsa-miR-320a-3p
- hsa-miR-4422
- hsa-miR-4314
- hsa-miR-548y
- hsa-miR-3934-5p
- hsa-miR-6744-3p
- hsa-miR-92a-3p
- hsa-miR-212-5p
- hsa-miR-5186
- hsa-miR-1207-5p
- hsa-miR-548ae-5p
- hsa-miR-7113-3p
- hsa-miR-548b-5p
- hsa-miR-506-5p
- hsa-miR-889-5p
- hsa-miR-323b-3p
- hsa-miR-181d-5p
- hsa-miR-23b-3p
- hsa-miR-548h-5p
- hsa-miR-548bb-5p
- hsa-miR-4757-5p
- hsa-miR-324-3p
- hsa-miR-6877-3p
- hsa-miR-4313
- hsa-miR-548ad-5p
- hsa-miR-125a-3p
- hsa-miR-1291
- hsa-miR-3909
- hsa-miR-7976
- hsa-miR-30d-5p
- hsa-miR-548c-5p
- hsa-miR-4312
- hsa-miR-6749-3p
- hsa-miR-619-5p
- hsa-miR-4512
- hsa-miR-548a-5p
- hsa-miR-1252-3p
- hsa-miR-196a-5p
- hsa-miR-139-5p
- hsa-miR-92b-3p
- hsa-miR-6819-3p
- hsa-miR-3127-5p
- hsa-miR-24-3p
- hsa-miR-6506-5p
- hsa-miR-221-3p
- hsa-miR-1297
- hsa-miR-204-3p
- hsa-miR-764
- hsa-miR-6790-3p
- hsa-miR-15a-5p
- hsa-miR-548ar-5p
- hsa-miR-548m
- hsa-miR-378a-5p
- hsa-miR-6836-5p
- hsa-miR-7162-3p
- hsa-miR-548ap-5p
- hsa-miR-103a-3p
- hsa-miR-548ab
- hsa-miR-548aq-5p
- hsa-miR-548w
- hsa-miR-4476
- hsa-miR-548n
- hsa-miR-181b-5p
- hsa-miR-128-3p
- hsa-miR-6876-5p
- hsa-miR-541-3p
- hsa-miR-193b-3p
- hsa-miR-6132
- hsa-let-7b-5p
- hsa-miR-1224-3p
- hsa-miR-548as-5p
- hsa-miR-15b-5p
- hsa-miR-548ak
